Organism: Homo sapiens
Source: Harmonizome dataset CCLE Cell Line Proteomics
Set type: cell line
Association: gene-cell line associations by differential expression of genes across cell lines
Measurement: protein expression by mass spectrometry

Genes (329):
HMG20A, ARL6, RP9, CSRP3, ZNRF1, EIF3J, PABPN1, HDAC4, RPL32, DNAJC12, BMPR2, RBP7, NAA20, STK26, REPS2, PHF23, BCL9, CHMP1A, SH3BP2, DOLPP1, MALSU1, SPATS2, HNRNPR, AKAP5, RBM45,
BRD8, SLC7A1, LTV1, CAB39L, SEPTIN3, UBE2F, BET1L, C22orf39, PEG10, HBP1, AGTRAP, ATP13A1, TAF9, TM9SF3, ALKBH8, FKBP10, FLII, FBXL6, RNF187, OSBPL2, CUL3, STMN4, DYNC1I2, PFN2, TREX1,
CHD4, TNPO1, MOSPD2, SELENBP1, UNC93B1, MFSD1, MRPS28, BANP, GINS3, HSPA8, ZNF574, RPS6, EIF1AX, RSBN1, TSR1, LOXL4, SPEN, APBA1, SCN11A, CDR2, GLRX2, SHPK, MTMR1, PRKRIP1, COX17,
TMEM41A, IRS2, CDKN2A, TAGLN3, NMT1, FOXK1, RBM26, WARS1, IP6K1, C2CD2L, FXR2, KRT3, RUVBL2, CA2, MZT1, EPS15, FGFR1, PHF14, MCM3AP, RASSF2, PLIN2, COX16, TMEM185B, SAP30, ZFAND3,
MED17, SLC38A5, MAP3K3, ZSCAN26, CDK1, PRTFDC1, BRMS1, MRPL27, SENP3, GATM, ANKRD44, AKAP12, RTN4R, PIGQ, ARID1B, PSMA7, OTUD5, SPOUT1, GINM1, YTHDF3, CAMSAP3, PCNP, PPM1B, CTDSPL2, SENP6,
ACTR5, ZNF217, TBC1D12, MTG1, YBX2, LAPTM4B, CCDC50, FIG4, FN3K, STON2, PUDP, ZRSR2, MRPL41, RBM17, LOXL3, DCHS2, RPL31, GRAMD1B, GPT2, SUPT20H, RNF5, MAP3K1, CASC3, BCL2L12, GABPB1,
SLMAP, HDAC2, TSPAN14, RSBN1L, MAP3K7, CACUL1, PKN1, DARS2, AZI2, JMJD1C, MLXIP, HOOK2, ADARB1, RFC4, AP5S1, PIP4K2A, SIGMAR1, LAMTOR5, EIF4A1, GTF2E1, OCRL, UBA52, SYNPO, NGFR, CCDC51,
UQCRC2, LRRC20, ARHGAP31, SLC25A10, ANP32E, TBC1D22A, EML2, RCE1, CRTC2, SMC3, SARS1, PAIP2, RPA2, EREG, GDE1, AGAP1, TPRKB, CAND2, DENND2B, MID1IP1, SLC52A1, MUC4, NSRP1, FBXL17, GALNT14,
DDX42, TLN2, TASOR, TMEM94, NHSL3, SNRPG, CS, NCDN, MAF1, B3GNT2, LPCAT1, NFATC2IP, TAF15, PRPF3, SMARCA1, HTRA2, CBLL1, R3HDM4, RAB11B, ATG9A, SMARCE1, PLRG1, SLC25A24, ATXN3, CCDC137,
SYNC, MAGEA4, CENPV, TSPO, CRMP1, NIPAL1, CAPN7, CD36, RDX, CHRAC1, TIMM17A, SLCO3A1, NCKIPSD, RANBP17, MXRA7, RPL28, CHEK2, MBNL1, MRPL51, CYP1B1, EVI5, MSL1, ATG12, RUFY3, NCBP2,
MIER1, TBC1D7, ISCU, AP3D1, FBXL15, PANK3, CST7, ZNF185, ZC3H12C, CD46, ENSA, SEC11A, RPS13, MSMO1, UBE2L6, ZNF654, MAPK10, XXYLT1, VPS37A, DNMBP, RAMAC, RPL7L1, ACAA2, PCBP1, CXCR4,
QNG1, FCHO1, CDC26, AP4B1, HMGN4, PRPF6, OGDH, TRIM22, TENT2, THOC1, MED15, ZNHIT3, MTO1, CASK, HELZ2, XPNPEP1, HMGN5, PPP1R12A, NAB1, SHMT2, DCAF1, TUBA3C, GCDH, RB1CC1, MRPL13,
COA3, OFD1, HNRNPC, KPTN, MAGEC2, EXT1, PANK1, FSTL3, DSG2, HSD17B2, HNRNPD, FKBP3, MCM5, CNGB1, SH2B1, AFP, ZXDC, WASHC5, HLCS, SCO1, EXT2, HIRA, PARP2, ZBTB43, BAK1,
YY1, CALML3, MPDU1, QSER1

Set: RMUGS_OVARY
Mucinous Ovarian Cancer cell line (Cancer Cell Line Encyclopedia)
Link: https://depmap.org/portal/cell_line/RMUGS_OVARY
